GO term: proton export across plasma membrane
Species: Dictyostelium discoideum
Database: Gene Ontology annotations
Description: The directed movement of hydrogen ions (protons) from inside a cell, across the plasma membrane and into the extracellular region.
Identifier: GO:0120029
Synonyms: hydrogen ion export across plasma membrane
Parent terms: is a export across plasma membrane; is a proton transmembrane transport
Aspect: biological process
Evidence codes: IEA electronic annotation

Genes annotated directly (1):
- patB (P-type ATPase): involved in, IEA
